Hemiplegia/hemiparesis
Homo sapiens, Human Phenotype Ontology gene annotations

Loss of strength in the arm, leg, and sometimes face on one side of the body. Hemiplegia refers to a severe or complete loss of strength, whereas hemiparesis refers to a relatively mild loss of strength.

Identifier: HP:0004374
Synonyms: Paralysis or weakness of one side of body
Parent terms: is a Weakness due to upper motor neuron dysfunction
Child terms with annotated genes: Hemiparesis (120); Hemiplegia (47)

Genes with this phenotype in their diseases (117):
- ADAR (adenosine deaminase RNA specific): Aicardi-Goutières syndrome (ORPHA:51, frequent)
- AIPL1 (AIP like 1 HSP90 co-chaperone): Leber congenital amaurosis (ORPHA:65, frequent)
- ALMS1 (ALMS1 centrosome and basal body associated protein): Leber congenital amaurosis (ORPHA:65, frequent)
- ARG1 (arginase 1): Argininemia (ORPHA:90, frequent)
- ARNT2 (aryl hydrocarbon receptor nuclear translocator 2): Septo-optic dysplasia spectrum (ORPHA:3157, frequent)
- ATM (ATM serine/threonine kinase): Familial colorectal cancer Type X (ORPHA:440437, occasional)
- B3GALNT2 (beta-1,3-N-acetylgalactosaminyltransferase 2): Muscle-eye-brain disease (ORPHA:588, occasional)
- BMPR1A (bone morphogenetic protein receptor type 1A): Familial colorectal cancer Type X (ORPHA:440437, occasional)
- BRCA2 (BRCA2 DNA repair associated): Familial colorectal cancer Type X (ORPHA:440437, occasional)
- CABP4 (calcium binding protein 4): Leber congenital amaurosis (ORPHA:65, frequent)
- CASZ1 (castor zinc finger 1): 1p36 deletion syndrome (ORPHA:1606, occasional)
- CBS (cystathionine beta-synthase): Homocystinuria due to cystathionine beta-synthase deficiency (ORPHA:394, occasional)
- CEP290 (centrosomal protein 290): Leber congenital amaurosis (ORPHA:65, frequent)
- CHEK2 (checkpoint kinase 2): Familial colorectal cancer Type X (ORPHA:440437, occasional)
- CPT1A (carnitine palmitoyltransferase 1A): Carnitine palmitoyl transferase 1A deficiency (ORPHA:156, frequent)
- CRB1 (crumbs cell polarity complex component 1): Leber congenital amaurosis (ORPHA:65, frequent)
- CRPPA (CDP-L-ribitol pyrophosphorylase A): Muscle-eye-brain disease (ORPHA:588, occasional)
- CRX (cone-rod homeobox): Leber congenital amaurosis (ORPHA:65, frequent)
- DNASE1L3 (deoxyribonuclease 1L3): Hypocomplementemic urticarial vasculitis (ORPHA:36412, occasional)
- EPCAM (epithelial cell adhesion molecule): Lynch syndrome (ORPHA:144, occasional)
- FGFR1 (fibroblast growth factor receptor 1): Septo-optic dysplasia spectrum (ORPHA:3157, frequent)
- FKRP (fukutin related protein): Muscle-eye-brain disease (ORPHA:588, occasional)
- FKTN (fukutin): Muscle-eye-brain disease (ORPHA:588, occasional)
- GABRD (gamma-aminobutyric acid type A receptor subunit delta): 1p36 deletion syndrome (ORPHA:1606, occasional)
- GDF3 (growth differentiation factor 3): Isolated Klippel-Feil syndrome (ORPHA:2345, occasional)
- GDF6 (growth differentiation factor 6): Leber congenital amaurosis (ORPHA:65, frequent); Isolated Klippel-Feil syndrome (ORPHA:2345, occasional)
- GMPPB (GDP-mannose pyrophosphorylase B): Muscle-eye-brain disease (ORPHA:588, occasional)
- GON7 (GON7 subunit of KEOPS complex): Galloway-Mowat syndrome (ORPHA:2065, occasional)
- GUCY2D (guanylate cyclase 2D, retinal): Leber congenital amaurosis (ORPHA:65, frequent)
- HESX1 (HESX homeobox 1): Septo-optic dysplasia spectrum (ORPHA:3157, frequent)
- HPRT1 (hypoxanthine phosphoribosyltransferase 1): Lesch-Nyhan syndrome (ORPHA:510, very frequent)
- HSPG2 (heparan sulfate proteoglycan 2): 1p36 deletion syndrome (ORPHA:1606, occasional)
- IFIH1 (interferon induced with helicase C domain 1): Aicardi-Goutières syndrome (ORPHA:51, frequent)
- IFT140 (intraflagellar transport 140): Leber congenital amaurosis (ORPHA:65, frequent)
- IKBKG (inhibitor of nuclear factor kappa B kinase regulatory subunit gamma): Incontinentia pigmenti (ORPHA:464, occasional)
- IMPDH1 (inosine monophosphate dehydrogenase 1): Leber congenital amaurosis (ORPHA:65, frequent)
- IQCB1 (IQ motif containing B1): Leber congenital amaurosis (ORPHA:65, frequent)
- KCNAB2 (potassium voltage-gated channel subfamily A regulatory beta subunit 2): 1p36 deletion syndrome (ORPHA:1606, occasional)
- KCNJ13 (potassium inwardly rectifying channel subfamily J member 13): Leber congenital amaurosis (ORPHA:65, frequent)
- KRAS (KRas proto-oncogene, GTPase): Lynch syndrome (ORPHA:144, occasional)
- L1CAM (L1 cell adhesion molecule): Hydrocephalus with stenosis of the aqueduct of Sylvius (ORPHA:2182, very frequent); MASA syndrome (ORPHA:2466, very frequent)
- LAGE3 (L antigen family member 3): Galloway-Mowat syndrome (ORPHA:2065, occasional)
- LARGE1 (LARGE xylosyl- and glucuronyltransferase 1): Muscle-eye-brain disease (ORPHA:588, occasional)
- LCA5 (lebercilin LCA5): Leber congenital amaurosis (ORPHA:65, frequent)
- LRAT (lecithin retinol acyltransferase): Leber congenital amaurosis (ORPHA:65, frequent)
- LSM11 (LSM11, U7 small nuclear RNA associated): Aicardi-Goutières syndrome (ORPHA:51, frequent)
- LUZP1 (leucine zipper protein 1): 1p36 deletion syndrome (ORPHA:1606, occasional)
- MEOX1 (mesenchyme homeobox 1): Isolated Klippel-Feil syndrome (ORPHA:2345, occasional)
- MLH1 (mutL homolog 1): Lynch syndrome (ORPHA:144, occasional)
- MMP23B (matrix metallopeptidase 23B): 1p36 deletion syndrome (ORPHA:1606, occasional)
- MMUT (methylmalonyl-CoA mutase): Vitamin B12-unresponsive methylmalonic acidemia type mut0 (ORPHA:289916, occasional)
- MSH2 (mutS homolog 2): Lynch syndrome (ORPHA:144, occasional)
- MSH6 (mutS homolog 6): Lynch syndrome (ORPHA:144, occasional)
- MT-ATP8 (mitochondrially encoded ATP synthase 8): Kearns-Sayre syndrome (ORPHA:480, occasional)
- MT-TL1 (mitochondrially encoded tRNA leucine 1 (UUA/G)): Kearns-Sayre syndrome (ORPHA:480, occasional)
- MUTYH (mutY DNA glycosylase): Familial colorectal cancer Type X (ORPHA:440437, occasional)
- NAGA (alpha-N-acetylgalactosaminidase): Alpha-N-acetylgalactosaminidase deficiency type 1 (ORPHA:79279, frequent)
- NMNAT1 (nicotinamide nucleotide adenylyltransferase 1): Leber congenital amaurosis (ORPHA:65, frequent)
- NOTCH3 (notch receptor 3): Infantile myofibromatosis (ORPHA:2591, occasional)
- NPAT (nuclear protein, coactivator of histone transcription): Familial colorectal cancer Type X (ORPHA:440437, occasional)
- NUP107 (nucleoporin 107): Galloway-Mowat syndrome (ORPHA:2065, occasional)
- NUP133 (nucleoporin 133): Galloway-Mowat syndrome (ORPHA:2065, occasional)
- OSGEP (O-sialoglycoprotein endopeptidase): Galloway-Mowat syndrome (ORPHA:2065, occasional)
- OTX2 (orthodenticle homeobox 2): Leber congenital amaurosis (ORPHA:65, frequent); Septo-optic dysplasia spectrum (ORPHA:3157, frequent)
- PCYT1A (phosphate cytidylyltransferase 1A, choline): Leber congenital amaurosis (ORPHA:65, frequent)
- PDGFRB (platelet derived growth factor receptor beta): Infantile myofibromatosis (ORPHA:2591, occasional)
- PDPN (podoplanin): 1p36 deletion syndrome (ORPHA:1606, occasional)
- PEX7 (peroxisomal biogenesis factor 7): Adult Refsum disease (ORPHA:773, very frequent)
- PHYH (phytanoyl-CoA 2-hydroxylase): Adult Refsum disease (ORPHA:773, very frequent)
- PIK3CA (phosphatidylinositol-4,5-bisphosphate 3-kinase catalytic subunit alpha): Lynch syndrome (ORPHA:144, occasional)
- PMS1 (PMS1 homolog 1, mismatch repair system component): Lynch syndrome (ORPHA:144, occasional)
- PMS2 (PMS1 homolog 2, mismatch repair system component): Lynch syndrome (ORPHA:144, occasional)
- PNPLA6 (patatin like domain 6, lysophospholipase): Cerebellar ataxia-hypogonadism syndrome (ORPHA:1173, frequent)
- POLD1 (DNA polymerase delta 1, catalytic subunit): Familial colorectal cancer Type X (ORPHA:440437, occasional)
- POLE (DNA polymerase epsilon, catalytic subunit): Familial colorectal cancer Type X (ORPHA:440437, occasional)
- POMGNT1 (protein O-linked mannose N-acetylglucosaminyltransferase 1 (beta 1,2-)): Muscle-eye-brain disease (ORPHA:588, occasional)
- POMT1 (protein O-mannosyltransferase 1): Muscle-eye-brain disease (ORPHA:588, occasional)
- POMT2 (protein O-mannosyltransferase 2): Muscle-eye-brain disease (ORPHA:588, occasional)
- PRDM16 (PR/SET domain 16): 1p36 deletion syndrome (ORPHA:1606, occasional)
- PRKCZ (protein kinase C zeta): 1p36 deletion syndrome (ORPHA:1606, occasional)
- PROKR2 (prokineticin receptor 2): Septo-optic dysplasia spectrum (ORPHA:3157, frequent)
- PRPH2 (peripherin 2): Leber congenital amaurosis (ORPHA:65, frequent)
- PTEN (phosphatase and tensin homolog): Segmental outgrowth-lipomatosis-arteriovenous malformation-epidermal nevus syndrome (ORPHA:137608, occasional)
- RD3 (RD3 regulator of GUCY2D): Leber congenital amaurosis (ORPHA:65, frequent)
- RDH12 (retinol dehydrogenase 12): Leber congenital amaurosis (ORPHA:65, frequent)
- RERE (arginine-glutamic acid dipeptide repeats): 1p36 deletion syndrome (ORPHA:1606, occasional)
- RNASEH2A (ribonuclease H2 subunit A): Aicardi-Goutières syndrome (ORPHA:51, frequent)
- RNASEH2B (ribonuclease H2 subunit B): Aicardi-Goutières syndrome (ORPHA:51, frequent)
- RNASEH2C (ribonuclease H2 subunit C): Aicardi-Goutières syndrome (ORPHA:51, frequent)
- RNF216 (ring finger protein 216): Cerebellar ataxia-hypogonadism syndrome (ORPHA:1173, frequent)
- RNU7-1 (RNA, U7 small nuclear 1): Aicardi-Goutières syndrome (ORPHA:51, frequent)
- RPE65 (retinoid isomerohydrolase RPE65): Leber congenital amaurosis (ORPHA:65, frequent)
- RPGRIP1 (RPGR interacting protein 1): Leber congenital amaurosis (ORPHA:65, frequent)
- RPS20 (ribosomal protein S20): Familial colorectal cancer Type X (ORPHA:440437, occasional)
- RRM2B (ribonucleotide reductase regulatory TP53 inducible subunit M2B): Kearns-Sayre syndrome (ORPHA:480, occasional)
- SAMHD1 (SAM and HD domain containing deoxynucleoside triphosphate triphosphohydrolase 1): Aicardi-Goutières syndrome (ORPHA:51, frequent)
- SEMA4A (semaphorin 4A): Familial colorectal cancer Type X (ORPHA:440437, occasional)
- SKI (SKI proto-oncogene): 1p36 deletion syndrome (ORPHA:1606, occasional)
- SLC12A6 (solute carrier family 12 member 6): Corpus callosum agenesis-neuronopathy syndrome (ORPHA:1496, very frequent)
- SMARCB1 (SWI/SNF related BAF chromatin remodeling complex subunit B1): Atypical teratoid rhabdoid tumor (ORPHA:99966, frequent)
- SOX2 (SRY-box transcription factor 2): Septo-optic dysplasia spectrum (ORPHA:3157, frequent)
- SOX3 (SRY-box transcription factor 3): Septo-optic dysplasia spectrum (ORPHA:3157, frequent)
- SPATA7 (spermatogenesis associated 7): Leber congenital amaurosis (ORPHA:65, frequent)
- SPEN (spen family transcriptional repressor): 1p36 deletion syndrome (ORPHA:1606, occasional)
- TGFBR2 (transforming growth factor beta receptor 2): Lynch syndrome (ORPHA:144, occasional)
- TP53 (tumor protein p53): Papilloma of choroid plexus (ORPHA:2807, occasional)
- TP53RK (TP53 regulating kinase): Galloway-Mowat syndrome (ORPHA:2065, occasional)
- TPRKB (TP53RK binding protein): Galloway-Mowat syndrome (ORPHA:2065, occasional)
- TREX1 (three prime repair exonuclease 1): Aicardi-Goutières syndrome (ORPHA:51, frequent)
- TTPA (alpha tocopherol transfer protein): Ataxia with vitamin E deficiency (ORPHA:96, occasional)
- TUBB4B (tubulin beta 4B class IVb): Leber congenital amaurosis (ORPHA:65, frequent)
- TULP1 (TUB like protein 1): Leber congenital amaurosis (ORPHA:65, frequent)
- UBE4B (ubiquitination factor E4B): 1p36 deletion syndrome (ORPHA:1606, occasional)
- USP45 (ubiquitin specific peptidase 45): Leber congenital amaurosis (ORPHA:65, frequent)
- WDR4 (WDR4 tRNA N7-guanosine methyltransferase non-catalytic subunit): Galloway-Mowat syndrome (ORPHA:2065, occasional)
- WDR73 (WD repeat domain 73): Galloway-Mowat syndrome (ORPHA:2065, occasional)
- YRDC (yrdC N6-threonylcarbamoyltransferase domain containing): Galloway-Mowat syndrome (ORPHA:2065, occasional)

Further genes annotated to more specific terms (141):
ABCD1, ADA2, ADSL, AFG2B, AGR2, AKT1, AKT3, AMACR, ANGPTL6, ANO1, APTX, ARHGAP31, ARX, ATP1A2, ATP1A3, BAP1, C4A, CACNA1A, CCR1, CFH, CFHR1, CFHR3, CNKSR2, COL3A1, COL4A1,
COL4A2, COQ2, CPLX1, CRELD1, CTC1, CTLA4, CYP26C1, DCC, DLL4, DNM1L, DOCK6, DOCK8, ENG, EOGT, ERAP1, FAS, FUCA1, GALC, GBE1, GNAQ, GNB1, GUCY1A1, HIVEP2, HLA-B, HLA-DPA1,
HLA-DPB1, HLA-DQB1, HMGCL, HRAS, HTRA1, IFNGR1, IL10, IL12A, IL12A-AS1, IL23R, IRAK1, KLRC4, MAN2B2, MARK2, MEFV, MT-CO1, MT-CO2, MT-CO3, MT-CYB, MT-ND1, MT-ND4, MT-ND5, MT-ND6, MT-TC, MT-TF,
MT-TH, MT-TK, MT-TL2, MT-TQ, MT-TS1, MT-TS2, MT-TV, MT-TW, MTHFR, MTOR, NF2, NIT1, NOS3, NOTCH1, NPPA, OAS2, OPA1, PDGFB, PLA2G6, PPIB, PRF1, PRNP, PRORP, PRRT2, PRTN3,
PTPN22, RBPJ, RFC4, RHOBTB2, SAT1, SCN1A, SCN2A, SCN5A, SCN8A, SLC1A3, SLC2A1, SMARCAL1, SMARCE1, SMO, SNORD118, SP110, SPOP, SPP1, STAT4, SUFU, SUOX, TBC1D24, TBK1, TBX1, TCP1,
TERT, TGFBR3, THSD1, TLR3, TLR4, TM2D3, TMEM216, TPP2, TRAF7, TSC1, TSC2, TTR, TUBB2B, UBAC2, UNC13A, WDR62
